Organism: Homo sapiens
Source: Gene Ontology annotations
Aspect: biological process
Evidence codes: IMP mutant phenotype

Genes annotated directly (1):
- ARSB (arylsulfatase B): involved in, IMP PMID:19306108

GO term: colon epithelial cell migration
The orderly movement of a colonic epithelial cell from one site to another, often during the development of a multicellular organism.
Identifier: GO:0061580
Parent terms: is a intestinal epithelial cell migration
